Organism: Rattus norvegicus
Source: Gene Ontology annotations
Aspect: molecular function
Evidence codes: IDA direct assay; IEA electronic annotation; ISO sequence orthology; ISS sequence or structural similarity

Genes annotated directly (4):
- Slc18a3 (solute carrier family 18 member A3): enables, IDA PMID:8071310
- Slc22a1 (solute carrier family 22 member 1): enables, IDA PMID:15817714; IEA; ISO
- Slc22a2 (solute carrier family 22 member 2): enables, IDA PMID:15817714; IEA; ISO
- Slc22a4 (solute carrier family 22 member 4): enables, ISS; IEA; ISO

GO term: acetylcholine transmembrane transporter activity
Enables the transfer of acetylcholine from one side of a membrane to the other. Acetylcholine is an acetic acid ester of the organic base choline and functions as a neurotransmitter, released at the synapses of parasympathetic nerves and at neuromuscular junctions.
Identifier: GO:0005277
Parent terms: is a neurotransmitter transmembrane transporter activity; is a acetate ester transmembrane transporter activity
Child terms with annotated genes: acetylcholine:proton antiporter activity (1)
